Disease: Secondary malignant neoplasm of axilla
Species: Homo sapiens
Database: DisGeNET, all sources
UMLS: C0684830
Class: Neoplastic Process

Score below 0.1, mostly text-mined (10):
ERBB2, FGF2, LGALS7, NME1, CXCL12, TP53, CXCR4, SMUG1, ARLN, LGALS7B
